Organism: Homo sapiens
Source: miEAA, NPInter mature

microRNAs (2):
hsa-miR-501-3p, hsa-miR-502-3p

microRNA set: ARNT2
